# lopinavir accumulation

Organism: Homo sapiens
Source: Harmonizome dataset GAD Gene-Disease Associations
Set type: disease
Association: gene-disease associations curated from genetic association studies
Measurement: genetic association by data aggregation from genome-wide association and other genetic association studies

disease cluster belonging to disease group pharmacogenomic (Genetic Association Database)

Genes (7):
- ABCB1 (ATP binding cassette subfamily B member 1)
- ABCC2 (ATP binding cassette subfamily C member 2)
- CYP3A4 (cytochrome P450 family 3 subfamily A member 4)
- CYP3A5 (cytochrome P450 family 3 subfamily A member 5)
- CYP3A7 (cytochrome P450 family 3 subfamily A member 7)
- NR1I2 (nuclear receptor subfamily 1 group I member 2)
- SLCO1B1 (solute carrier organic anion transporter family member 1B1)
